Organism: Mus musculus
Source: Alliance of Genome Resources disease annotations
Evidence codes: IEA electronic annotation

Associated genes (1):
- Ckap2l (cytoskeleton associated protein 2-like): implicated via orthology, IEA based on CKAP2L (Hsa)

Disease: Filippi syndrome
A syndrome characterized by short stature, microcephaly, syndactyly, intellectual disability, pre- and postnatal growth failure, and facial dysmorphism that has material basis in homozygous or compound heterozygous mutation in the CKAP2L gene on chromosome 2q14.1.
Identifier: DOID:0112194
Synonyms: craniodigital syndrome-mental retardation, Scott type; craniodigital syndrome with mental retardation; FLPIS; Scott-Bryant-Graham syndrome; Scott craniodigital syndrome with mental retardation; syndactyly type I with microcephaly and mental retardation
Parent terms: is a autosomal recessive disease; is a intellectual disability; is a microcephaly; is a syndactyly; is a syndrome; is a Facies; is a Growth Disorders; is a Multiple Abnormalities
